# sap18

Organism: Homo sapiens
Source: Harmonizome dataset GeneRIF Biological Term Annotations
Set type: biological term
Association: gene-biological term associations from literature-supported statements describing functions of genes
Measurement: association by literature curation

Sin3A-associated protein, 18kDa. Histone acetylation plays a key role in the regulation of eukaryotic gene expression. Histone acetylation and deacetylation are catalyzed by multisubunit complexes. The protein encoded by this gene is a component of the histone deacetylase complex, which includes SIN3, SAP30, HDAC1, HDAC2, RbAp46, RbAp48, and other polypeptides. This protein directly interacts with SIN3 and enhances SIN3-mediated transcriptional repression when tethered to the promoter. A pseudogene has been identified on chromosome 2. [provided by RefSeq, Dec 2008] (NCBI Entrez Gene Database, 10284)

Genes (3):
HDAC1 SAP18 SMARCB1
